Macrophage Inflammatory Proteins
Homo sapiens, Enrichr library PhenGenI Association 2021

Set type: genes mapped to variants associated with a trait
Resource: https://www.ncbi.nlm.nih.gov/gap/phegeni

Genes (53):
ALX1, CNTNAP5, CRHR1, CYCSP33, DDX4, DGLUCY, DYNLL1P6, ERBB4, FAM135B, H2AZ1, HIGD1AP18, IL6RP1, LARS2, LINC00701, LOC286370, LRRC7, MIR3681, MIR924HG, MYO19, NTM, OPCML, OR7E31P, PARP4, PARVA, PFKP,
PI16, PKIA, PLCB1, PLCB4, PLXNA1, PRR23E, RASSF9, RELCH, RIPOR3, RNU105B, RNY5P4, RPL12P40, RPL29P19, SLC37A3, SLC38A9, ST6GALNAC3, TBC1D3F, TEAD1, TENM3, TMEM158, TPRA1, TRIB2, TSN, TXNP2, UBE2V2,
VCAN, ZNHIT3, ZSWIM5P3
